Organism: Xenopus tropicalis
Source: Gene Ontology annotations
Aspect: molecular function
Evidence codes: IBA biological aspect of ancestor; IEA electronic annotation; ISS sequence or structural similarity

Genes annotated directly (1):
- zfp36l2 (ZFP36 ring finger protein-like 2): enables, ISS; IBA

Genes annotated directly: enables, ISS (4):
cpeb3, elavl1, ilf3, rbm24

Genes annotated directly: enables, IEA; IBA (5):
- zfp36l2l (ZFP36 ring finger protein like 2 like gene 1)
- XB5726464 (provisional ortholog of ZFP36 ring finger protein like 1)
- zfp36l1 (ZFP36 ring finger protein-like 1)
- zfp36 (ZFP36 ring finger protein)
- zfp36l2l.2 (ZFP36 ring finger protein like 2 like gene 2)

Genes annotated directly: enables, IBA (4):
- exosc7 (exosome component 7)
- exosc8 (exosome component 8)
- exosc9 (exosome component 9)
- nudt21 (nudix hydrolase 21)

GO term: mRNA 3'-UTR AU-rich region binding
Binding to a region containing frequent adenine and uridine bases within the 3' untranslated region of a mRNA molecule or in pre-mRNA intron. The ARE-binding element consensus is UUAUUUAUU. ARE-binding proteins control the stability and/or translation of mRNAs.
Identifier: GO:0035925
Synonyms: adenylate/uridylate-rich element binding; mRNA 3'-UTR adenylate/uridylate-rich element binding
Parent terms: is a mRNA 3'-UTR binding
